# pneumoniae

Organism: Homo sapiens
Source: Harmonizome dataset GeneRIF Biological Term Annotations
Set type: biological term
Association: gene-biological term associations from literature-supported statements describing functions of genes
Measurement: association by literature curation

Genes (97):
ABCA1, ACKR3, ANG, APOE, APP, BDNF, BIRC3, BSG, C1QBP, C2, C3, CASP6, CCL20, CCR5, CD14, CD276, CFH, CHI3L1, CHUK, CRP, CTSG, CXCL8, CYLD, DEFB4A, DUSP1,
EGFR, EGR1, ELANE, F3, FGF2, FLOT1, FOXA2, GEM, HIF1A, HSPD1, ICAM1, IFNB1, IKBKB, IL10, IL12RB1, IL18, IL1B, IL22, IL6, IRF3, IRF7, ITGB2, JUN, LCN2, MAPK1,
MAPK14, MAPK3, MAPK8, MAVS, MBL2, MMP1, MMP3, MMP9, MPO, MUC5AC, NFKB1, NLRC4, NLRP3, NOD1, NOD2, NR1H3, NTF3, OLR1, PDE4B, PDGFB, PDGFRB, PECAM1, PIGR, PLG, PPARA,
PPARG, PTAFR, PTEN, RAC1, RPS6KB1, SFTPA1, SFTPD, SMPD1, STAT6, TIMP1, TLR1, TLR2, TLR4, TLR6, TLR9, TMBIM4, TNF, TRAF3, TREM1, VCAM1, VEGFA, VTN
